Transcription factor: ZNF22 (zinc finger protein 22)
Species: Homo sapiens
Database: ChEA3 tissue library, prostate
Content: genes co-expressed with the factor in samples of this tissue

Co-expressed genes (300):
MED4, KCTD14, CHMP4A, RCN1, RIOX1, L3HYPDH, CIBAR1, HOXB2, ADAM12, PCBP2P1, ZNF705EP, SIRPB2, TRPV2, RPL13P6, CCDC175, KLRA1P, ULK4P3, FUT4, RP11-472I20.5, RPL23AP58, NINJ2, RP11-632K20.2, SNAP23, NBDY, VPS11,
MOB1A, IDS, RP11-322E11.6, NAB1, ZNF267, ULK4P1, CHIA, FUNDC1, CD59, IFNWP19, ECHDC1, CASP8AP2, ZNF705A, VWFP1, ACOT6, SSPN, PDPR, CHRFAM7A, SUGT1, RPL23AP74, GPN1, HNRNPCP2, RP11-96C23.11, BDNF, RNASE4,
ZFTA, CTD-2574D22.6, DRAM1, BMS1P3, KRT8P47, KIAA0040, RPL23AP2, RP11-401E5.2, HMGB1P21, ULK4P2, SVIL2P, PRKG1, TFCP2, GNG2, UBE2Q2P16, DPH3, MRPL35P3, KCNE5, RP11-89K11.1, RP11-903H12.5, MS4A15, SLC22A4, RP11-295P9.13, MT1A, TRDC,
OR7E126P, OR10AB1P, OR7E12P, RP5-1173I20.1, GUCY2C, TMEM260, RP11-212P7.1, LGR5, UPK1A, ELK3, OR52H2P, PYY2, CCDC196, HMGN2P27, UBE2L4, CAPN3, HOXB4, ZNF550, NUDT7, OR2A20P, ANTXRLP1, RP11-401E9.3, REP15, AC098826.5, ERAP1,
SH3BP5, RP11-100G15.12, SEPTIN7P6, SMAD1, ENPP7P3, CKS1BP7, MOSMO, AC130709.1, LGALS9, IDI2, CSPG4P13, MT1L, CTXND1, RP11-404P21.9, OR5E1P, SUGT1P3, ABCB1, CTXN2, PTCHD3P1, GOLGA8H, ITPRIPL2, GRAMD2B, GOLGA2P2Y, MAP4K5, OR5BT1P,
DONSON, RP11-74C1.2, CYP2G1P, ORC3, KRT8P50, RP11-182J1.14, RP11-274B21.13, ANKFN1, RP11-572F4.1, FAM238A, RP11-697N18.3, PKD1L3, RPSAP41, SAA2-SAA4, KRT18P12, RP11-848P1.9, MBL1P, CHST4, HNRNPA1P14, ATE1OSP, CD99P1, RNF186, OR5BK1P, RP13-33H18.1, RP4-614O4.11,
SRI, RP11-157L3.6, CELF6, EEF1DP2, KLF17P2, COQ10A, ANXA4, RP11-574K11.31, LGALS17A, BMS1P2, GLUD1P3, SNX9, CLEC19A, AC009120.3, CTD-2104P17.1, OR2C3, LILRA4, AC007228.8, SWAP70, RP11-145E5.5, MRPS6, PGA5, RCN1P2, RP11-403F21.4, KIZ,
MRPS31P4, AC093063.2, CASP1, RPL23AP11, C5orf67, GOLGA8M, BMS1P4, TPTE2P5, FIGNL2, TEX21P, RP11-508N22.9, AC023908.1, SEC16B, HOXA3, CTD-2313N18.7, GLUD1P2, PTP4A1P6, GPR65, RP11-795F19.5, RP11-236F9.2, BMS1P7, MTTP, BLID, WFIKKN2, RP1-37E16.12,
IGKJ2, SIGLEC6, PARP4P3, RP11-885B4.2, UBE2Q2P6, PFN1P3, RP11-403I13.4, PRIM2, ZNF23, ANXA5, RP11-741G21.1, LDC1P, IL6, ANKRD62P1, DMBT1, CTD-2547E10.6, CLEC20A, RP11-506K19.1, AC004381.8, ARSLP1, AKR1C8, OR8T1P, RP11-215A19.2, HOXA9, RP11-248C1.3,
RP11-536C10.20, RP11-382B18.5, SMURF2, RP11-392E22.5, CSH2, IGKJ1, ENDOU, RP11-193F5.4, REG3A, CSH1, UBE2Q2P11, CCDC33, CTD-2285G11.1, PPP1R2P1, ZNF512, AC055876.1, MYL12A, AC025263.3, CTD-2649C14.1, BMS1P21, RP11-407P15.1, BMS1P12, MT1M, RP11-64D22.5, RP11-403P17.5,
RP11-50E11.2, GLUD1P6, RP11-303G3.6, TRIOBP, SMIM2, OR52V1P, RP11-15B24.3, TRGV5, LINC00674, NR2E3, PDE4DIPP4, ALPI, ZFP92, GS1-259H13.13, RP11-727A23.8, BPIFB9P, ABHD16A, AC073135.8, CICP6, ANKRD18CP, GS1-124K5.8, TRGV1, TMEM265, RP5-937E21.8, MDP1,
ADAM20P1, DEFB109B, DCP1A, DEFB131A, RP11-69H7.2, RP1-172N19.1, RP11-586K12.13, RP4-809F18.1, MNAT1, RP11-1221G12.2, RP13-228J13.10, AC016582.2, SIGLEC22P, ADGRE1, ACSM5P1, RP11-605P22.1, RP11-433C9.3, RP11-192I24.1, GPR79P, ACKR5, AL365273.1, RP11-342A23.1, GOLGA8O, SIGLEC17P, ADGRG3
